CRANIOMETAPHYSEAL DYSPLASIA, AUTOSOMAL DOMINANT
Homo sapiens, Enrichr library DisGeNET

Set type: genes associated with a disease
Resource: https://www.disgenet.org

Genes (27):
ANK1, ANKH, ATP12A, ATP4A, B4GALNT2, BGN, CAPN3, CCDC6, CD177, CHKB, COL6A3, DAG1, GHR, GJA1, IFNA1, IFNA13, IFNA2, ITGA7, JAK2, LAMA2, PDGFRB, POMT1, POMT2, PPARG, SRC,
TNFSF11, VAV1
